Organism: Homo sapiens
Source: miEAA, Cellular miRNAome Highly expressed mature

microRNAs (7):
hsa-let-7a-5p, hsa-let-7f-5p, hsa-let-7i-5p, hsa-miR-100-5p, hsa-miR-143-3p, hsa-miR-21-5p, hsa-miR-26a-5p

microRNA set: Highly expressed in Mesenchymal stem cell
